Set: msmb
Organism: Homo sapiens
Source: Harmonizome dataset GeneRIF Biological Term Annotations
Set type: biological term
Association: gene-biological term associations from literature-supported statements describing functions of genes
Measurement: association by literature curation
microseminoprotein, beta-. The protein encoded by this gene is a member of the immunoglobulin binding factor family. It is synthesized by the epithelial cells of the prostate gland and secreted into the seminal plasma. This protein has inhibin-like activity. It may have a role as an autocrine paracrine factor in uterine, breast and other female reproductive tissues. The expression of the encoded protein is found to be decreased in prostate cancer. Two alternatively spliced transcript variants encoding different isoforms are described for this gene. The use of alternate polyadenylation sites has been found for this gene. [provided by RefSeq, Jul 2008] (NCBI Entrez Gene Database, 4477)

Genes (8):
- CRISP3 (cysteine rich secretory protein 3)
- MSMB (microseminoprotein beta)
- HYAL2 (hyaluronidase 2)
- KLK3 (kallikrein related peptidase 3)
- KLK2 (kallikrein related peptidase 2)
- NCOA4 (nuclear receptor coactivator 4)
- NUF2 (NUF2 component of NDC80 kinetochore complex)
- EZH2 (enhancer of zeste 2 polycomb repressive complex 2 subunit)
